adenylylsulfate kinase activity
Candida albicans SC5314, Gene Ontology annotations

Catalysis of the reaction: adenosine 5'-phosphosulfate + ATP = 3'-phosphoadenylyl sulfate + ADP + H+.

Identifier: GO:0004020
Synonyms: adenosine-5'-phosphosulfate 3'-phosphotransferase activity; adenosine-5'-phosphosulphate 3'-phosphotransferase activity; adenylyl-sulfate kinase activity; adenylyl-sulphate kinase activity
Parent terms: is a kinase activity; is a phosphotransferase activity, alcohol group as acceptor
Aspect: molecular function
Evidence codes: IBA biological aspect of ancestor

Genes annotated directly (1):
- MET14 (adenylyl-sulfate kinase): enables, IBA
